Organism: Homo sapiens
Source: ChEA3 tissue library, skin
Content: genes co-expressed with the factor in samples of this tissue

Co-expressed genes (300):
ELMO3, HOXC13, CITED4, TMEM238, IRX4, ARRDC1, SOX15, PKP3, TNS4, GJB3, RASSF7, CLUH, CD1D, SACK1H, TMEM102, AMN, CLTB, CARD10, ESRRA, SFN, RPS6KA4, SLC38A5, RNF126, ARTN, TMEM250,
UBAC1, ZMYND19, ZNF385A, FPGS, PACSIN3, GIPC1, SSH3, TBL3, EPN3, GNA15, CNKSR1, CAMSAP3, KDF1, PPP1R13L, BAIAP2, GJB5, PDLIM4, SACK1G, RHOD, OVOL2, SH3BP1, SRMS, YDJC, PTGES2, LAD1,
JUP, MYC, NELFB, MRPL4, EPHB3, PCSK9, MDFI, CBLC, CAPN1, MVK, GLTPD2, PAK6, BAK1, RNF167, MIB2, STXBP2, FSCN1, PRKCZ, SERINC2, ZNF296, AAMP, ZBED2, KRT5, ARHGEF5, PPDPF,
RTKN, CYC1, ST14, GUK1, KLF16, PDLIM1, ADAM15, SLC37A2, PWWP2B, TYSND1, MARK2, ZNF598, F12, TTLL12, BBLN, LRRC61, TOM1L2, TRABD, S100A16, TMEM139, MRPL12, PRKD2, DOHH, PRRG2, SPINT1,
GNB2, MAP7D1, MVD, MINK1, TRIM29, MRPL41, DVL1, HIP1R, ENDOG, C1orf116, GJB4, S100A14, NSMF, ZNF219, RP11-5P18.10, OGDH, CEP170B, KATNB1, PRKAR1B, FBXL16, RP11-2C24.9, TNFSF9, ADRM1, C19orf33, MROH6,
CHMP1A, TSEN34, MAPKAPK3, STUB1, ZBTB45, SLC4A11, TOLLIP, TICAM1, PRPF19, AP1S1, TMBIM1, ACTL10, CYP27B1, CDC34, RNASEH2CP1, EFNB1, TRAF7, PRDX5, UBALD1, EPS8L2, DUSP9, ATAD3A, ZNF205, RPS6KA1, TUFM,
UGT1A6, CES2, ZNF837, DAB2IP, FAU, MICALL1, COL9A2, SERPINF2, CPTP, SLC25A39, SLC2A4RG, IGFL1P1, REXO1, NAPRT, HR, RTN4R, RP11-80H5.5, ADAT3, PPP1R14B, SCRIB, KLC3, PLEK2, DUS3L, ZNF777, PER1,
FURIN, ERF, SH3GLB2, MRPS34, IRAK1, RPS2P5, POLDIP2, KIAA0040, DGKZ, ARF5, UGT1A3, MRPS2, KRT14, TRADD, TBC1D2, DLK2, DHCR7, TMEM259, KREMEN2, SLC25A22, CCNO, TENT5B, GAS2L1, HOMER3, RTN4RL1,
SREBF1, WDR5, HSF1, HS3ST2, OR10S1, THEM6, TUBA4A, MFSD2A, TGM4, CDC42BPG, SLC33A2, RP11-81A22.5, SENP3, TSC22D3, ITPKC, MST1R, RIPK4, CCDC124, MRPS26, LSR, CYB5R1, PLCD3, TACSTD2, CT62, FAAH,
NHSL3, RELL2, ANXA8L1, GREP1, PRICKLE3, CDK9, PPAN, C2CD4C, PICK1, EFHD2, EVPL, TPRN, AC007325.2, STK11, AHCY, BCL2L1, TMUB1, HSPBP1, RALY, AGAP3, H1-10, LMNTD2, PLEKHN1, ENTR1, REEP4,
APH1A, CRB3, LLGL2, NHLRC1, SDF2L1, ZNF524, ATG4D, SIRT6, CHLSN, CTB-60B18.23, AXIN1, SULF2, SF3A2, GTPBP6, ZBTB7B, HOXA1, MTA2, BORCS6, ANXA8, EIF5A, VPS51, ADAM8, UPF1, RANGAP1, ZNF787,
TJP2, CAPN15, ARFIP2, TMEM141, SLC27A4, ARHGEF16, TSSK6, ATP13A2, LIMK2, F2RL1, RABL6, ALDH4A1, ENTPD2, JAG2, PHRF1, PAQR4, PML, RPS6KB2, WDR18, GALE, TUBB4B, MUL1, SLC35A4, S100A10, TMEM265

Transcription factor: HOXC12 (homeobox C12)
